Relations of Homo sapiens PTPRT in MSigDB transcription factor motif sets, through Pathway Commons

PTPRT has its expression controlled by HMX1; LEF1; NKX2-1; RFX1; TFAP4.